Organism: Caenorhabditis elegans
Source: Alliance of Genome Resources disease annotations
Evidence codes: IEA electronic annotation

Associated genes (1):
- nhl-1 (RING finger protein nhl-1;RING-type domain-containing protein): implicated via orthology, IEA based on tn (Dme)

Disease: autosomal recessive limb-girdle muscular dystrophy type 2H
An autosomal recessive limb-girdle muscular dystrophy that has material basis in mutation in the gene encoding tripartite motif-containing protein-32 (TRIM32) on chromosome 9q.
Identifier: DOID:0110282
Synonyms: LGMD2H; LGMDR8; limb-girdle muscular dystrophy due to TRIM32 deficiency; limb-girdle muscular dystrophy type 2H; muscular dystrophy Hutterite type; sarcotubular myopathy
Parent terms: is a autosomal recessive limb-girdle muscular dystrophy
